regulation of cell population proliferation
Danio rerio, Gene Ontology annotations

Any process that modulates the frequency, rate or extent of cell proliferation.

Identifier: GO:0042127
Parent terms: is a regulation of cellular process
Regulates: regulates cell population proliferation
Child terms with annotated genes: positive regulation of cell population proliferation (83); negative regulation of cell population proliferation (40); regulation of mesenchymal cell proliferation (2); regulation of skeletal muscle cell proliferation (4); regulation of osteoblast proliferation (2); regulation of smooth muscle cell proliferation (2); regulation of epithelial cell proliferation (18); regulation of cardiac muscle cell proliferation (7); regulation of glial cell proliferation (2); regulation of cell proliferation involved in tissue homeostasis (1); regulation of leukocyte proliferation (11); regulation of stem cell proliferation (8); regulation of cell proliferation involved in heart morphogenesis (1); regulation of neural precursor cell proliferation (8); regulation of myoblast proliferation (1)
Aspect: biological process
Evidence codes: IBA biological aspect of ancestor; IDA direct assay; IEA electronic annotation; IGI genetic interaction; IMP mutant phenotype; ISS sequence or structural similarity

Genes annotated directly (12):
- wnt8a (wingless-type MMTV integration site family, member 8a): acts upstream of or within positive effect, IMP PMID:30837472
- trappc14 (trafficking protein particle complex subunit 14): involved in, IDA PMID:30715179
- meak7 (MTOR associated protein, eak-7 homolog): involved in, ISS
- brca2 (BRCA2 DNA repair associated): acts upstream of or within, IGI with ZFIN:ZDB-GENO-230928-1 PMID:35042909
- tp53 (tumor protein p53): acts upstream of or within, IGI with ZFIN:ZDB-GENO-230928-1 PMID:35042909
- gnl3 (G protein nucleolar 3): involved in, ISS
- gdf6a (growth differentiation factor 6a): acts upstream of or within, IMP PMID:23737474
- kcng4b (potassium voltage-gated channel modifier subfamily G member 4b): acts upstream of or within, IMP PMID:27729411
- atp6ap1b (ATPase H+ transporting accessory protein 1b): acts upstream of or within, IMP PMID:26254189
- ecrg4a (ECRG4 augurin precursor a): acts upstream of or within, IMP PMID:21349154 | involved in, IBA
- stat3 (signal transducer and activator of transcription 3 (acute-phase response factor)): acts upstream of or within, IMP PMID:28222105 | involved in, IBA
- fbn3 (fibrillin 3): acts upstream of or within, IGI with ZFIN:ZDB-GENO-130718-5 (part of heart valve morphogenesis) PMID:23418350

Genes annotated directly: involved in, IEA (15):
atg13, birc6, cdk6, col18a1a, erbb3a, erbb3b, erbb4a, erbb4b, nacc1a, nacc1b, nacc2l, pid1, shha, si:ch73-383l1.1, tial1

Genes annotated directly: involved in, IBA (16):
alk ecrg4b jund ltk si:ch73-361p23.3 stat1b stat2 stat4 tfap2a tfap2d tfap2e tgfb1b tgfb3 tgfb5 tnfrsf9a tnfrsf9b

Further genes annotated to more specific terms (145):
csf1ra lrrc14b tbx20 naa35 fgf8a myca arg1 tsc1b tpd52 sp7 bmp7b ptk2ab kank2 tcf7l2 tyrobp cav1 helz ago3a apela prrx1b vegfaa ptgir nupr1b fgf1a ptpn6
jak3 tsc1a ptena pdgfaa igf2bp1 smyd2b si:dkey-1h24.6 igfbp2b lifra ptk2ba nes sh3bp4a tcf7 mstnb lef1 clcf1 meis2a si:ch211-67e16.3 gpr183b foxp3a aplnrb nras fgf16 rtkn2 cops9
mib1 pdgfbb mycb barx1 kdrl cdh2 igfbp2a cpt1b epgn pdgfrb cnot7 kitb atraid kras ovol1a bbs4 tmem127 extl3 il11b phf14 fgfr3 slc20a1b llgl2 nf1b prlra
cdkn2 adgrg1 minar1 aplnra etv5a pparda ago3b six1a fgf19 emp2 si:ch211-167j9.5 zgc:153759 tbx1 hdac1 c5ar1 gata3 dlec1 gpr183a fgfr1b tcf7l1b pax6a tipin fgfr2 sirt2 sart3
prlrb fgfr4 sh3rf1 fgf3 ptenb gdf2 igf1 six9 tcf7l1a flt4 kdr apc fgfr1a larp7 cd28 chd8 btc slc39a9 fgf8b il11a ccl25b smyd2a cnmd fgf17 minar1l
si:dkey-42i9.4 klf6a kita ihhb saal1 trpc6a csf1rb thbs1b tgfa kdm1a pdgfc gmds six1b cdk9 gper1 garem1 tsc22d1 rb1cc1 pdgfra sash3
